# glycosaminoglycan biosynthetic process

Organism: Mus musculus
Source: Gene Ontology annotations
Aspect: biological process
Evidence codes: IBA biological aspect of ancestor; IDA direct assay; IEA electronic annotation; IMP mutant phenotype; ISO sequence orthology; ISS sequence or structural similarity; TAS traceable author statement

The chemical reactions and pathways resulting in the formation of glycosaminoglycans, any one of a group of linear polysaccharides composed of repeating disaccharide units.

Genes annotated directly (14):
- B3galt6 (UDP-Gal:betaGal beta 1,3-galactosyltransferase, polypeptide 6): acts upstream of or within, IDA PMID:11551958 | involved in, IDA PMID:11551958; IBA; IEA; ISO
- B3gat1 (beta-1,3-glucuronyltransferase 1): involved in, IMP PMID:12032138; IMP PMID:26659409
- B3gat3 (beta-1,3-glucuronyltransferase 3): involved in, IMP PMID:20164174; IDA PMID:21771787; ISS; IEA; 1 more
- B4galt7 (beta-1,4-galactosyltransferase 7): involved in, IMP PMID:20809901; IMP PMID:33208938; ISS; IEA; 1 more
- Ext1 (exostosin glycosyltransferase 1): involved in, IEA; ISO
- Ext2 (exostosin glycosyltransferase 2): involved in, IEA; ISO
- Hexa (hexosaminidase A): involved in, IEA; ISO
- Hs3st1 (heparan sulfate (glucosamine) 3-O-sulfotransferase 1): involved in, IDA PMID:15060080; IEA; ISO
- Ndst2 (N-deacetylase/N-sulfotransferase (heparan glucosaminyl) 2): acts upstream of or within, TAS PMID:10466726
- Pdgfrb (platelet derived growth factor receptor, beta polypeptide): involved in, ISO
- Tgds (TDP-glucose 4,6-dehydratase): involved in, IDA PMID:40836090; IEA; ISO
- Ugdh (UDP-glucose dehydrogenase): involved in, IBA; IEA; ISO
- Xylt1 (xylosyltransferase 1): involved in, IMP PMID:24161523
- Xylt2 (xylosyltransferase II): acts upstream of or within, IMP PMID:17517600 | involved in, IMP PMID:17517600

Genes annotated directly: involved in, ISS; IEA; ISO (5):
- Hs3st2 (heparan sulfate (glucosamine) 3-O-sulfotransferase 2)
- Hs3st3a1 (heparan sulfate (glucosamine) 3-O-sulfotransferase 3A1)
- Hs3st3b1 (heparan sulfate (glucosamine) 3-O-sulfotransferase 3B1)
- Pxylp1 (2-phosphoxylose phosphatase 1)
- Uxs1 (UDP-glucuronate decarboxylase 1)

Further genes annotated to more specific terms (6):
Abcc5, Ccnd3, Has1, Has2, Has3, Il1b

Identifier: GO:0006024
Synonyms: glycosaminoglycan anabolism; glycosaminoglycan biosynthesis; glycosaminoglycan formation; glycosaminoglycan synthesis
Parent terms: is a aminoglycan biosynthetic process; is a glycosaminoglycan metabolic process
Child terms with annotated genes: hyaluronan biosynthetic process (6)
